Organism: Drosophila melanogaster
Source: Gene Ontology annotations
Aspect: biological process
Evidence codes: IBA biological aspect of ancestor; IMP mutant phenotype

Genes annotated directly (7):
- Cap-D2 (CAP-D2 condensin subunit): involved in, IBA
- Cap-D3 (Chromosome associated protein D3): involved in, IBA
- Cap-H2 (Chromosome associated protein H2): involved in, IBA
- Incenp (Inner centromere protein): involved in, IMP PMID:16824953
- mod(mdg4) (modifier of mdg4): involved in, IMP PMID:21900273
- Topors (Topoisomerase I-interacting protein): involved in, IMP PMID:21900273
- Yeti (yeti): involved in, IMP PMID:12693679

GO term: meiotic chromosome condensation
Compaction of chromatin structure prior to meiosis in eukaryotic cells.
Identifier: GO:0010032
Synonyms: chromosome condensation involved in meiotic cell cycle
Parent terms: is a chromosome condensation; is a chromosome organization involved in meiotic cell cycle
